LAMB2 (Homo sapiens): relations recorded in MSigDB transcription factor motif sets

LAMB2 has its expression controlled by ESR1; ESRRA; LEF1; MEF2A; NF1; PAX4; REPIN1; SF1; TEAD1; TFCP2.